Compounds and their targets, Probes & Drugs
Organism: Homo sapiens
Each line gives the genes, then the name.

FGFR4 (covalent; biochemical pActivity 8.24) -> PD225185
FGFR4 (covalent; biochemical pActivity 8.24; cellular pActivity 8.24) -> PD168905
FGFR4 (covalent; biochemical pActivity 8.24; cellular pActivity 8.24) -> PD234816
FGFR4 (covalent; biochemical pActivity 8.24; cellular pActivity 8.24) -> PD234822
FGFR4 (covalent; biochemical pActivity 8.27) -> PD225165
FGFR4 (covalent; biochemical pActivity 8.27); FGFR1 (covalent; biochemical pActivity 9.22) -> PD168809
FGFR4 (covalent; biochemical pActivity 8.28; cellular pActivity 8.28) -> PD168874
FGFR4 (covalent; biochemical pActivity 8.31) -> PD225173
FGFR4 (covalent; biochemical pActivity 8.31) -> PD225177
FGFR4 (covalent; biochemical pActivity 8.35) -> PD225166
FGFR4 (covalent; biochemical pActivity 8.39; cellular pActivity 8.39) -> PD168912
FGFR4 (covalent; biochemical pActivity 8.45; cellular pActivity 8.45) -> PD234655
FGFR4 (covalent; biochemical pActivity 8.47; cellular pActivity 8.47) -> PD168876
FGFR4 (covalent; biochemical pActivity 8.49; cellular pActivity 8.49) -> PD168901
FGFR4 (covalent; biochemical pActivity 8.49; cellular pActivity 8.49) -> PD234812
FGFR4 (covalent; biochemical pActivity 8.52) -> PD235215
FGFR4 (covalent; biochemical pActivity 8.52; cellular pActivity 8.52) -> PD168906
FGFR4 (covalent; biochemical pActivity 8.54; cellular pActivity 8.33) -> PD234659
FGFR4 (covalent; biochemical pActivity 8.55; cellular pActivity 8.55) -> PD234818
FGFR4 (covalent; biochemical pActivity 8.56; cellular pActivity 8.56) -> PD168873
FGFR4 (covalent; biochemical pActivity 8.59; cellular pActivity 8.35) -> PD168887
FGFR4 (covalent; biochemical pActivity 8.62) -> PD235214
FGFR4 (covalent; biochemical pActivity 8.62; cellular pActivity 8.62) -> PD168903
FGFR4 (covalent; biochemical pActivity 8.62; cellular pActivity 8.62) -> PD168939
FGFR4 (covalent; biochemical pActivity 8.68; cellular pActivity 8.68) -> PD234821
FGFR4 (covalent; biochemical pActivity 8.6; cellular pActivity 8.6) -> PD168909
FGFR4 (covalent; biochemical pActivity 8.72) -> PD235216
FGFR4 (covalent; biochemical pActivity 8.74; cellular pActivity 8.74) -> PD234811
FGFR4 (covalent; biochemical pActivity 8.78; cellular pActivity 8.78) -> PD168870
FGFR4 (covalent; biochemical pActivity 8.7; cellular pActivity 8.7) -> PD168900
FGFR4 (covalent; biochemical pActivity 8.7; cellular pActivity 8.7) -> PD234814
FGFR4 (covalent; biochemical pActivity 8.7; cellular pActivity 8.7) -> PD234820
FGFR4 (covalent; biochemical pActivity 8.8) -> PD235217
FGFR4 (covalent; biochemical pActivity 8.82; cellular pActivity 8.82) -> PD168941
FGFR4 (covalent; biochemical pActivity 8.85; cellular pActivity 8.85) -> PD168938
FGFR4 (covalent; biochemical pActivity 8.89; cellular pActivity 8.32) -> PD168889
FGFR4 (covalent; biochemical pActivity 8.89; cellular pActivity 8.89) -> PD128721
FGFR4 (covalent; biochemical pActivity 8.92; cellular pActivity 8.27) -> PD168890
FGFR4 (covalent; biochemical pActivity 8.92; cellular pActivity 8.92) -> PD168915
FGFR4 (covalent; biochemical pActivity 8.96; cellular pActivity 8.96) -> PD168918
